Organism: Gallus gallus
Source: Gene Ontology annotations
Aspect: biological process
Evidence codes: IBA biological aspect of ancestor; IEA electronic annotation; ISS sequence or structural similarity

Genes annotated directly (3):
- NTRK2 (neurotrophic receptor tyrosine kinase 2): involved in, IEA; ISS
- BTBD3 (BTB domain containing 3): involved in, IBA
- KIF14 (kinesin family member 14): involved in, IBA; IEA

Genes annotated directly: involved in, IEA (17):
- CNTNAP2 (contactin associated protein 2)
- MPP5 (membrane palmitoylated protein 5)
- PAFAH1B1 (platelet activating factor acetylhydrolase 1b regulatory subunit 1)
- FAT4 (FAT atypical cadherin 4)
- SMC4 (structural maintenance of chromosomes 4)
- CCDC85C (coiled-coil domain containing 85C)
- NARS (asparaginyl-tRNA synthetase)
- AKIRIN2 (akirin 2)
- NPY (neuropeptide Y)
- PLCB1 (phospholipase C beta 1)
- PAX6 (paired box 6)
- EOMES (eomesodermin)
- BLOC1S2 (biogenesis of lysosomal organelles complex 1 subunit 2)
- TBR1 (T-box, brain, 1)
- NCAPG2 (non-SMC condensin II complex subunit G2)
- PHACTR1 (phosphatase and actin regulator 1)
- FOXP2 (forkhead box P2)

Further genes annotated to more specific terms (15):
ADGRG1, DAB2IP, DISC1, DIXDC1, EFHC1, FGF13, HTR6, LAMB1, RELN, ROBO1, SLIT2, SRGAP2, SUN1, SUN2, ZMIZ1

GO term: cerebral cortex development
The progression of the cerebral cortex over time from its initial formation until its mature state. The cerebral cortex is the outer layered region of the telencephalon.
Identifier: GO:0021987
Parent terms: is a animal gross anatomical part developmental process; part of pallium development
Child terms with annotated genes: cerebral cortex cell migration (15)
